# tongue disease

Organism: Caenorhabditis elegans
Source: Alliance of Genome Resources disease annotations
Evidence codes: IEA electronic annotation

A mouth disease located in the tongue.

Associated genes (7):
- ced-9 (Apoptosis regulator ced-9): marker via orthology, IEA based on Bcl2 (Rno)
- cki-2 (Cyclin-dependent kinase inhibitor domain-containing protein): marker via orthology, IEA based on CDKN1A (Hsa)
- jun-1 (BZIP domain-containing protein;Transcription factor jun-1): marker via orthology, IEA based on Junb (Rno)
- let-60 (Ras protein let-60): implicated via orthology, IEA based on HRAS (Hsa)
- sod-2 (Superoxide dismutase): marker via orthology, IEA based on SOD2 (Hsa)
- sod-3 (Superoxide dismutase): marker via orthology, IEA based on SOD2 (Hsa)
- sta-1 (Signal transducer and activator of transcription 1): marker via orthology, IEA based on STAT3 (Hsa) | implicated via orthology, IEA based on STAT3 (Hsa)

Further genes annotated to more specific terms (22):
- glt-4 (Amino acid transporter;Putative sodium-dependent excitatory amino acid transporter glt-4)
- K03B8.6 (uncharacterized protein)
- fubl-3 (K Homology domain-containing protein)
- fnci-1 (FANCI helical domain-containing protein)
- cav-1 (Caveolin;Caveolin-1)
- mkk-4 (MAP kinase kinase mkk-4)
- aat-2 (Amino Acid Transporter)
- fubl-2 (K Homology domain-containing protein)
- sek-6 (mitogen-activated protein kinase kinase)
- rict-1 (RICTOR_N domain-containing protein;Rapamycin-insensitive companion of mTOR domain-containing protein)
- egl-15 (Myoblast growth factor receptor egl-15;receptor protein-tyrosine kinase)
- let-23 (Receptor tyrosine-protein kinase let-23;receptor protein-tyrosine kinase)
- F11E6.8 (Protein kinase domain-containing protein;Serine-threonine/tyrosine-protein kinase catalytic domain-containing protein)
- aat-1 (Large neutral amino acids transporter small subunit 1)
- fubl-4 (K Homology domain-containing protein)
- atgp-1 (Aamy domain-containing protein;alpha-glucosidase)
- fubl-1 (K Homology domain-containing protein)
- sox-2 (HMG box domain-containing protein;Transcription factor sox-2)
- cyd-1 (G1/S-specific cyclin-D)
- aat-3 (Large neutral amino acids transporter small subunit 1)
- adah-1 (adenosine deaminase)
- atgp-2 (Glycosyl hydrolase family 13 catalytic domain-containing protein)

Identifier: DOID:10944
Synonyms: microglossia; microglossias; tongue diseases
Parent terms: is a mouth disease
Child terms with annotated genes: Tongue Neoplasms (25)
